Organism: Homo sapiens
Source: Rat Genome Database Pathway Ontology annotations
Evidence codes: EXP inferred from experiment

Genes annotated directly: EXP from SMPDB (4):
- ACE (angiotensin I converting enzyme)
- AGT (angiotensinogen)
- AGTR1 (angiotensin II receptor type 1)
- REN (renin)

Pathway: spirapril pharmacodynamics pathway
The pathway of spirapril-target interaction and of the biochemical or physiological responses to drug. The drug is an ACE inhibitor used for the treatment of hypertension and also for other cardiovascular and kidney diseases. Genetic variations can cause differences in the response of the organism to the drug.
Identifier: PW:0001827
Parent terms: is a ACE inhibitor pharmacodynamics pathway; is a spirapril drug pathway
